MSX2 (msh homeobox 2)
Homo sapiens, ChEA3, GTEx co-expression library

Content: the 300 genes whose expression follows the factor's most closely across GTEx samples

Co-expressed genes (300):
HOXC13, KRT28, S100A3, CALHM4, PSORS1C2, PRR9, LY6G6D, KRT32, KRT82, GPRC5D, KRT39, DSG4, KRT27, KRT33A, KRT25, NEU2, KRT33B, KRT36, VSIG8, KRT81, KRT31, KRT86, LYG2, KRTAP11-1, TGM6,
ACTBL2, KRT35, KRT26, KRT73, DLX4, KRT71, KRT85, LRRC15, HOTAIR, KRTAP26-1, KRT75, KRT34, KRT74, KRTAP17-1, KRTAP2-2, KRT83, KRT87P, HOXC11, FABP9, KRTAP1-1, KRTAP3-3, KRTAP10-10, KRTAP2-1, KRTAP12-2, TCHH,
KRTAP2-3, KRTAP12-1, KRTAP10-6, KRTAP1-4, SSR4P1, KRTAP10-9, KRTAP10-2, KRTAP10-3, LINC00868, KRTAP1-3, HOXA10-AS, KRTAP10-5, KRTAP10-12, KRTAP2-4, KRTAP10-11, PLA2G2E, KRTAP16-1, KRTAP24-1, FHL5, HEPHL1, KRTAP29-1, DLX3, KRTAP19-1, KRTAP10-4, KRTAP10-8,
KRT40, KRTAP10-1, KRTAP23-1, SLX9, KRTAP4-8, KRTAP3-2, KRTAP12-3, TBX18, ARSH, KRTAP13-2, KRTAP4-11, KRTAP4-3, KRTAP4-4, KRTAP8-1, KRTAP4-2, KRTAP4-9, KRTAP9-3, KRTAP5-5, TMEM181, KRTAP19-3, KRTAP13-1, ROR1, TASP1, HTR1B, DNASE1L2,
KRTAP5-3, KRTAP3-1, KRTAP4-7, KRTAP9-8, KRTAP1-5, KRTAP5-4, LINC01139, KRTAP4-5, KRTAP19-5, KRT37, KRTAP12-4, KRT38, KRTAP9-4, P2RX1, KRTAP19-4, HEY2, HCCAT5, MCAM, KRTAP5-7, KRTAP4-1, SP6, KRTAP5-8, KRTAP5-10, TCHHL1, KRTAP9-9,
LINC00504, KRTAP4-12, TRABD2B, RGS5, HOXC4, LINC02523, ASCL4, PAX3, IL38, RASL12, KRTAP4-6, FOXC1, KRT72, VASN, HOXC-AS2, UBA2, FOXL1, DSTN, XG, JAG1, AEBP2, NTF3, KRTAP5-2, AMIGO2, FOXN3,
JAK2, C12orf75, CRLF1, KRTAP5-11, PLA2G2F, GUSBP5, ZNF649, MT4, RAB3GAP1, ACTA2, HLX-AS1, SMIM10, KLHL26, HOXC12, LINC01265, CPED1, METAP2, FBXO28, HOXC10, KRTAP9-2, FAM87B, PTPN14, MED27, RERGL, HOXC-AS3,
ADIRF, GPNMB, FANCE, NOTCH2, HOXC13-AS, NOTCH3, ADARB1, KCTD10, SHOX2, TMEM237, BCL9L, KRTAP5-1, LINC02544, FRMPD1, CDC5L, PRRX2, CCN5, HOXC5, OCA2, SRMS, LINC01352, LCE3C, HOXC-AS1, ZFHX3, PCDHGB4,
CHSY3, PCDHGA7, HOXA9, HOXC6, TMEM43, HOXA7, ALX1, PITPNB, MUSTN1, PRRX1, EEA1, GNB4, ZNF16, NAF1, ACVR1, SNAI2, KRTAP9-7, FOXC2, AP4E1, SLAIN2, VPS26A, GTF2H1, PCDHGB3, POLR1F, PROKR1,
MAP7D3, LINC01376, ANGPT1, FGF13-AS1, KRTAP5-6, PLCE1-AS1, MOB2, CFAP97, MED13L, CSRP2, GNG12, ZNF362, FAT4, SMURF1, KRTAP19-7, RBM27, SNX7, PRSS53, NXPH4, TAGLN, KIRREL1, KLHL20, TMTC3, LINC00310, CDYL,
TIPE3, YY2, ZNF703, CRIM1, OTUB2, TPM2, LINC01592, ACTN4, CD109, LTBP1, TWSG1, MYCBP2-AS1, STAG1, SSBP3-AS1, MYOF, WTIP, C11orf96, TMEM170A, HOXC9, DHX29, ZNF777, HDX, HOXC8, AAR2, ROCK1,
STAC2, LINC01600, MORC2, SH3RF3, KCNAB1-AS2, CDKN1A, TENT5B, FOXN1, FAT1, FARP2, KCTD9, LRP12, TOB1, CCDC140, LINC01956, COL8A1, HRCT1, SNX18, ID2, RNF25, LATS2, LINC00545, SETMAR, HS6ST3, BCOR
